Factor: Rybp (RING1 and YY1 binding protein)
Organism: Mus musculus
Source: ChIP-Atlas target genes
Method: ChIP-seq peaks within 1 kb of the transcription start site, averaged over public experiments; at most 1,000 genes are listed

Genes ranked by mean peak score (1000):
Cltc, Meiosin, Hdac2, Zfp280d, Asmt, Sfi1, Zcwpw1, Kmt5b, Spop, Ciart, Micu2, Stag3, Gpc2, Sspn, Ube2q1, Anapc11, Alyref, Zfp692, Kbtbd6, Aip, Smc1b, Gm2237, Rab8a, Kbtbd7, E2f6,
Cops7a, Cc2d1a, Brme1, Gm3739, Eif5a2, Trim44, Atl3, Ddx4, Neto2, Ptprs, Rnf130, Gnb2, Dhx40, Tdrkh, Cmc1, Tasor, Tesmin, Zfp451, Pogk, Ptpdc1, Gas2, Fancf, Rrs1, Gm3752, Rbm46,
Tmtc3, Cep290, Uqcc2, Serf1, Rabl6, Ivns1abp, Ddah1, Spred1, Tex12, Sdf4, B3galt6, Mga, Morc2a, Dnajc27, Phip, Kif2a, Gm3667, Sox30, Meioc, Trip12, Fbxo36, Boll, Rasef, Fer, Ccdc158,
Cpeb1, 2610042L04Rik, Obi1, Gpr176, Klhl22, Med31, 4930563E22Rik, Cdip1, Hsf5, Top6bl, Lypd4, Dmrtc2, Sycp2, Kmt2d, Mepce, Vps16, Pced1a, Crebzf, Paqr9, Ddx43, Retreg2, Cnppd1, Syce2, Stk31, Gm3636,
Tssk6, Ndufa13, H2-Q9, H2-Q7, Ilkap, Rnf157, Ccdc88a, Spata22, Igf2r, Dazl, Cgas, Pcbp1, Dux, Xtbd1, Zfp438, Calm3, Gm10406, Pom121, Shcbp1l, Fbxo33, Igfbp3, Trappc10, Usp47, Rad50, Mtf2,
Rmdn1, Zfp385b, Hook1, H2-T7, Phf20, Pfn4, Sned1, Sycp1, Gtf2f2, Ugp2, Ppp1r3d, Fam217b, Pdzrn3, Mcrip1, Hoxd1, Mllt1, Klrg2, Slc7a2, Gm3411, Kdm3a, Nptx2, Ppp2r5a, Fut2b, Fam174b, Mael,
Susd1, Slc25a25, Naif1, Ctnnd1, Wrnip1, Gpbp1, Prkar2a, Dnajb3, Gm3264, Ercc6l2, Capn10, Rap1gds1, Pdxp, Mars2, Gpr180, Ccne2, Casp7, Ece1, Btbd18, Cntln, Tex19.1, Ogt, Snx18, Ercc6, Tmem250,
B4galnt1, Cetn3, Trim62, Mycbp2, Zpbp2, Tmem80, Deaf1, Vash2, Terb1, Acat1, Rfxap, Cdk5rap3, Trank1, Tasor2, Gpr150, Tmed3, Kbtbd12, Mlycd, Zkscan2, Smap1, Stx17, Mrs2, Lonrf2, Piezo1, Zfp964,
Ecpas, Msh4, Zfyve16, Rmi2, Pten, Lipe, Dlgap2, Rxylt1, Pcgf5, Hdgfl3, Cfdp1, Lrrc58, Zfp623, Pou2f1, Plcl1, Kctd12, Shmt1, Tmem185b, Cacnb2, Cry1, Supv3l1, Gm13285, A430005L14Rik, Slc25a31, Ptger3,
Socs2, Pemt, Pus3, Ddx25, Dhrs13, Atxn7l3b, Pllp, Phf7, Bap1, Rybp, Pigw, Myo19, Arsb, Akap11, Hexa, Fem1al, Rps6ka5, Adamts17, Slc25a42, Nuak2, Pyurf, Mrc2, Cep41, Rpl37a, Rab10,
2810459M11Rik, Suz12, Notch2, Smarca5, Rasd2, Coa3, Cntd1, Sfmbt1, Cers6, Rpia, Cnih3, Mettl13, Pik3c2b, Pard3b, Nkd1, Clptm1l, Recql, Golt1b, Tmem70, Ccdc85c, Atic, Prmt3, Simc1, Nt5c2, Uhrf2,
Cox5b, Nbea, Iho1, Gabpb2, Ccdc166, Hormad1, St3gal5, Cyb5b, Ctps1, Mesp2, Mei1, Ap1b1, Romo1, Nfs1, C1ql1, Nhlrc1, Tigd5, Eef1d, Ncam1, Oxsm, Ngly1, Atp6v1h, Ppp1r27, Celsr2, Errfi1,
Rsl1d1, Smad2, Tada1, Ssbp4, Gpc1, Nes, Gm3500, Gm13290, Gm13289, Ina, Gtf2ird2, Myo5a, Fmnl3, Focad, Dtx4, Jph1, Ddhd2, Prps1l3, Mipol1, Mettl18, BC055324, Fzd3, Ttc32, Tlcd4, Prdm2,
Sgce, Peg10, Syce1, Hes6, Tmem131l, 1110032F04Rik, Parp1, Gsto1, Spo11, Nrxn1, Foxp2, Exosc10, Ubfd1, Ears2, Nkx2-4, Cfap20, Rnf212b, Plxnd1, Kcnj4, Zpbp, Zfp800, Slc33a1, Igfbp4, Arhgdia, Sppl2b,
Lsm7, Bcap29, Htr5b, Trim65, Reln, Ephb1, Syne2, Nrg1, Sema5b, P4ha2, Zfp334, Gnal, Ascl2, Tusc1, Usp10, Kcng3, Kbtbd13, Rnf213, Wdr81, Pnpo, Rnf217, Lrrc10b, Slc26a2, Lrp6, Riox1,
Ggct, Mcm3, Phospho1, H60b, Raet1e, Raet1a, Oasl1, Atad3a, Piwil2, Prelid3a, Map10, Polr3h, Tmem109, Suclg2, Trmo, Dock3, Mmp15, Snx5, Mgme1, Prickle1, Egr2, Tbc1d4, Agbl3, Dbn1, Smyd2,
Dipk2a, Adrb1, Rab5b, Ppm1l, Arid5a, Rflnb, Rad54b, Dusp7, Fam43b, Ccnj, Zbtb35, Mafa, Adamts8, Henmt1, Pcbp3, Tnrc6c, Fam185a, Ccdc146, Bcl7b, Them6, P3h4, Nav2, Fjx1, Neurog1, Rev1,
Tpbgl, Sertad4, Matcap1, Ppm1a, Sox18, Gnas, Smarcc2, Gm13275, Synm, Usp31, Asph, Rae1, Man1c1, Lemd1, Tsnax, Slc25a33, Nudt9, Sowahc, Wdr26, Nfix, Tcam1, Tarbp1, Dst, Plekhg4, Klf14,
Sfrp1, Nefh, Abca1, Lsm1, Bag4, Atad2, Coq8a, Rprm, Usp6nl, E030030I06Rik, Zfp948, Pacc1, Zfp507, Vps29, Rad9b, Kcnd3, Gm3173, Xxylt1, Misp3, Slc45a3, Ppm1e, Septin10, Ppat, Paics, Dlk1,
Agpat5, Slc6a4, Ppwd1, Cenpk, Slc30a1, Erdr1x, Adamts2, Slc41a2, Sdc1, Btg3, Ubxn4, Foxn2, Rcbtb2, Gm3005, Sh3rf3, Tbx21, Ptbp3, Npr3, Rgmb, Prkar2b, Mfsd1, Slc9d1, Dcun1d2, Etnk2, Hspa4l,
Cnksr3, Pbx3, Bend6, Fbn1, Slc30a10, Ahr, Tbc1d8, Eid1, Gar1, Frat1, Parp11, Cdca7l, Dusp5, Sae1, Sgpp1, Rsad1, Ctxn1, Pgk1, Kcnk6, Pgap6, Jag2, Abhd15, Nop58, Man1a2, Cfap97,
Cacna2d1, Snap91, Zfp105, Adcy7, Naf1, Majin, Hs3st3a1, Nefl, Fyn, Pls1, Myrip, Gnaz, Cdk6, Tram1, Gm13276, Ppm1h, Cadps2, Tsc22d1, Degs1, Tdrd1, Slc6a17, Tmem97, Rabep2, 4930447C04Rik, Bmp6,
Mkrn1, Crmp1, Cacna1b, Fzd2, Rhbdl3, Psmc3ip, Ifrd2, Nexmif, Rasip1, Erlin1, Dynlt2a2, Dynlt2a3, Ust, Kif26b, Epb41l3, Agfg2, Rmi1, Rheb, Hnrnpk, Slc22a21, Syde2, Bmp7, Gfod1, Olig1, St6gal2,
Elovl4, Man1a, Adora2b, Wnt5b, Map3k5, Ankrd34b, Dusp2, Cbfa2t3, Rassf10, BC034090, Tfdp1, Twist2, Fbn2, Syt12, Cdc42ep3, Ulk2, Anp32b, Galnt3, Ubash3b, Nr3c1, Gjc1, Ffar4, En1, Fkbp10, Marchf3,
1700003F12Rik, Kansl3, Map3k21, Fignl2, Ehd1, Prr23a2, Gm13287, Morc3, Rpp25, Zcchc14, Gpr25, Garem2, 3110082J24Rik, Shisa3, Nat8l, Lhx2, Tbpl1, Reep4, Cobll1, Tbx18, Kctd8, Hexim2, Alyref2, Popdc1, Parp12,
Ist1, Klhl36, Tbc1d9, Inafm2, Cebpb, Timp2, Atp10a, Galnt13, Begain, Abtb2, Tafa5, Npas2, Cpe, Unc5d, Nppc, Arhgap29, Rhobtb1, Mmp17, D1Pas1, Bnc1, A930033H14Rik, Zfp287, Sgms1, Elk4, Entpd6,
Cmtm4, Sdhaf2, Lrrk1, Cpsf7, Cavin3, Poli, Obsl1, Dmrt1, Ube2q2, Slc30a4, Sirt1, Slc7a6, Fam178b, Ppp1r3e, Ap3m1, Adk, Znrf1, Lpin2, Crtap, Ift70a1, Cldn23, Smarcad1, Tdrd5, Rnf212, Trpc3,
Spdya, Gabra5, Tcte3, Chst2, Adgra2, Mlf1, Insyn1, Sil1, Gjb2, Bmp2k, Kcnb1, Ezh2, Ak5, Zdhhc23, Fzd9, Sipa1l2, Cacna1g, Cdk5r2, Unc5a, Nudt16, Rufy1, Supt4a, Paip2b, Akap1, Psmd3,
Shb, Adarb1, Cpsf1, Usp39, Tcf15, Afg2b, Fzd6, Hjurp, Cyp1b1, A730008H23Rik, Fam135a, Rbl1, Dynll2, Aldh1a2, Psen2, Fam241a, Sf3a2, Plekhj1, Zmynd19, Wipf2, Nt5c, Adra1d, Slc43a2, Glis1, Emilin3,
Rassf5, Itpka, 4933428G20Rik, Il6ra, Trim67, Jcad, Gm13279, Gm13278, Mgll, Maf, Tmem64, Sox13, Col4a2, Col4a1, Myh10, Foxd1, Rab24, Prelid1, Lonp2, Zcchc2, Ybx2, Grb10, H2-K1, Pde8a, Tnfrsf21,
Tanc2, Dgkh, Nell2, Lmo2, Arhgap20, Tmem243, Macir, Cnnm1, Prkg1, Mrto4, Emc1, Dop1b, Cacna1c, Clk4, BC049762, Wnt4, Wdr82, Twist1, Nrbp2, Med12l, Hspa1b, Pfkfb3, Hoxa4, Sfrp5, Gm17266,
Pus7l, Peg12, Irak4, Rcbtb1, Foxp1, Adcy5, Tgfbr3, Tex10, Foxd2, Zdbf2, Specc1, Ngef, Gpc6, Ddx52, Lingo1, Mtx2, Sema7a, Notum, Bfsp1, Arf6, Disc1, Slc2a13, Ermardl2, Dcp2, Cnr1,
Hhat, Zbtb7c, Fam184b, Pde3b, Nek9, Cxcr4, Pou3f1, Abtb3, Slc35f2, Lrrc7, Podxl2, Clns1a, Ripk4, Micu3, Zfp1, Vars1, D17H6S56E-5, Sel1l3, Hspa1a, Gdpd1, Smtnl2, Mia2, Alad, Heatr3, Lonrf1,
Tatdn2, Tmem165, Rasal2, Ikzf1, Gbx1, Hs6st3, Fhdc1, Spats2l, Gcsh, Otud4, Zfp36l2, Ppp1r37, Rai1, Dstyk, Shisa6, Tmpo, Ier5, Pgls, H2-L, H2-D1, Hells, Lamb1, Cxcl12, Coprs, 2310057M21Rik,
Fndc10, Cracdl, Larp1b, Gpat2, Irak3, Bola1, Ttll11, Clcn3, Mfap3l, Klhl40, Kcnma1, Gcnt4, Flt1, Eps15, Insm2, Macrod2, Cdv3, Ccdc116, Usp25, Ankrd40, Ermardl1, Psme3, Cebpa, Lysmd2, Dpysl2,
Lrrc8d, Rrp9, Parp3, Kcna3, Adnp, Minpp1, Gjd3, Lrig3, Lcmt2, Mapda, Naxe, Ddx18, Foxo6, B4galnt3, Lrig1, Fignl1, Tmem198, Col5a1, Chpf, Zbtb46, Otud1, Neurog2, Bid, Trim2, Wsb1,
Tafa2, Tjp3, Spry1, Kcnk12, Fbxo30, Fstl4, Polr3b, Pcgf2, Fam174a, C2cd4a, Apba1, Tmx4, Phyhipl, Map6, Coro2a, Zfp64, Gpr88, Vash1, Rprml, Foxq1, Calhm6, Pag1, Zbtb10, Mrps26, Pxdc1,
Ptprj, Adcy9, Calm1, Cdc50b, Fitm2, Fgf12, Pgcka1, Chchd6, Atf7, Txndc5, Hipk3, H2-T13, Tet3, Kctd1, Igdcc3, Cdh4, 4930524B15Rik, Sybu, Plxna4, Inpp5k, Fgf3, Cyp2u1, Slc39a6, Slc24a4, Elp2,
Plcl2, Lrrfip1, Pdia5, Nr1d2, Lratd2, Mesd, Efhd1, Bltp2, Rbm20, Kcnf1, Gpc3, Sowaha, Mov10l1, Dnm1, Nfib, Krr1, Trnt1, Rab6b, Kcnq5, Rasgrf2, Nefm, Inha, Fkbp5, Pcyt1a, Ahctf1,
Dsel, Ddx10, D430041D05Rik, Calm2, Tlx2, Hcn4, Snx25, Klf9, Itgb1bp1, Cpsf3, Dpf3, Shisa8, Stox2, Nup210, Etnk1, Dnajc3, Kcnc4, Exo1, Usp40, Igfbpl1, Hhex, Amd2, Amd1, Spmip4, Fam78b
